CSNK2B (casein kinase 2 beta)
Homo sapiens, KEA3, PhosphoSitePlus 2021 library

Content: substrates from PhosphoSitePlus

Substrates (10):
ATF4, CCDC106, DLG3, FADD, MYH9, RAD17, SEC63, SNAI1, SORT1, TP53
